Organism: Xenopus laevis
Source: Alliance of Genome Resources disease annotations
Evidence codes: IEA electronic annotation

Associated genes (2):
- ext1.L (exostosin glycosyltransferase 1 L homeolog): implicated via orthology, IEA based on EXT1 (Hsa)
- ext1.S (exostosin glycosyltransferase 1 S homeolog): implicated via orthology, IEA based on EXT1 (Hsa)

Further genes annotated to more specific terms (2):
- pth1r.L (parathyroid hormone 1 receptor L homeolog)
- pth1r.S (parathyroid hormone 1 receptor S homeolog)

Disease: hereditary multiple exostoses
An exostosis that has material basis in a mutation on the genes EXT1, EXT2 and EXT3 which results in multiple bony spurs throughout a child's growth.
Identifier: DOID:206
Synonyms: Bessel-Hagen disease; diaphyseal aclasis; Familial Exostoses; Familial Exostosis; Hereditary Deforming Chondrodysplasia; Hereditary Deforming Chondrodysplasias
Parent terms: is a autosomal dominant disease; is a exostosis; is a Osteochondromatosis; is a Hereditary Neoplastic Syndromes
Child terms with annotated genes: chondrodysplasia Blomstrand type (2)
